Phenotype: abnormal small intestine morphology
Species: Xenopus laevis
Database: Xenbase phenotype annotations
Description: Any unspecified morphological anomaly of the small intestine, such as, for example, abnormal shape or colour.
Identifier: XPO:0101993
Synonyms: abnormal morphology of small intestine

Genes whose perturbation gives this phenotype (3):
- dhfr.L (dihydrofolate reductase L homeolog): morpholino injection PMID:26144049
- zic3.L (Zic family member 3 L homeolog): morpholino injection PMID:22285814
- zic3.S (Zic family member 3 S homeolog): morpholino injection PMID:22285814
